DHPS
Homo sapiens, Enrichr library BioPlex 2017

Set type: proteins that physically interact with the named protein or belong to its complex
Resource: http://bioplex.hms.harvard.edu/

Genes (16):
ARHGAP15, BYSL, CDK17, CFAP46, DNAAF11, KCNAB3, PROSER2, RPL9, SAFB2, SFPQ, SPATA24, SPHK1, SUSD4, TAFA3, TIRAP, ZNF414
